Transcription factor: Sp9 (trans-acting transcription factor 9) (part 1 of 2)
Species: Mus musculus
Database: TFLink, small- and large-scale evidence

Targets (5871):
Paxx, Mtnap1, Tenm4, Tmem106c, Tipin, Prorsd1, Dnaja4, Ccdc146, Miip, Hus1, Ndufs1, Tagln, Tigd3, Mrpl9, Usp3, Ly6k, Lag3, Pja1, Elof1, Tbc1d16, Deup1, Asprv1, Stn1, Npvf, Slc24a3,
Etfb, Pelp1, Zfp507, Lysmd3, Aen, Lmcd1, Nono, Pierce2, Synpo2, Mettl2, Zfp521, Casr, Ly75, Nras, Dstyk, Synpo, B3gnt2, Purg, Dync2i1, Kctd2, Msrb3, Tbp, Wdsub1, Zfp26, Wdr83os,
Lama1, Mrps9, Rnf214, Trpv4, Mettl27, Cyfip1, Tmem42, Soat1, Gm15217, L1cam, Dcx, Aqr, Eif5a2, Tmem125, Nsd2, Gm44503, Cog6, Armc10, Fgf3, Ino80b, Uqcc2, Abca5, Mbtps1, Arpc3, Dlk1,
Gucy1b2, Ramp2, Zfp784, Srrd, Eif4g2, Zfp184, Tceal6, Fkbp7, 1700029H14Rik, Adamtsl2, Tex15, Tubgcp6, Vps13b, Hoxa3, Ppp6r3, Igsf21, Cnot6l, Pigu, Mcm6, Orc3, Gramd1a, Niban2, Rpl22l1, Atic, Sorcs3,
Rbm15, Wnt5a, Mgat1, Elk1, Kcnh2, Guca2b, Exoc1, Atp2a3, Cpsf1, Ssr3, Fuz, Polrmt, Ldah, Dnttip1, Evi5l, Homez, Srr, Kcnk10, Gtf2a1, Virma, Fhl2, Paf1, Gprc5c, Ppp1r13l, Kcp,
Fgf1, Thoc1, Wnk4, Ldha, Slc30a5, Marcks, Rnf5, Syt2, Vamp1, Rc3h2, Ralgapa2, Cbarp, Kmt5c, Psma2, Slc35e1, Smarcd2, Ndufa9, Arl5c, Igf2, Mcc, Clasrp, Matn1, Gtsf1, Myrf, Fstl5,
Yif1b, Fancd2, Rap1gap, Ugp2, Shroom1, Tinagl1, Clec4g, Stk38, Tm2d3, Arhgef37, Atp6v1d, Rnf166, Tmem267, Supt7l, Hrh2, Gprasp3, Tcf7, Prpf40a, Oat, Fbxo11, Mydgf, Psmb7, Lyplal1, Zfp688, Fgf18,
Fos, Slit3, Nbn, Coa6, Fbxo46, Ssh3, Cpne7, Slc13a3, Megf6, Slc25a31, Mvb12b, Nrbp1, Arfrp1, Rph3a, Lamc3, Map2k2, Spata17, Copb2, Mettl23, Dysf, Oasl1, Cplx3, Lrrc36, Cdc42bpb, Yars2,
Hlf, Pde6d, Grn, Ank1, Actr3, Nsmce2, Prr3, Glo1, Pla2g12a, Arl10, Rxfp4, Spag5, Nt5c3, Nme3, Gtf2h5, Fgr, Map4k1, Zbtb20, Nmt2, Bud13, Rnf141, Tmpo, Coro1b, Zcrb1, Crcp,
Wdr44, Lrfn1, Eya2, Gemin5, Cfap53, Camkv, Cdk5rap1, Rps8, Oxa1l, Snx13, Dolpp1, Gosr2, Pla2g6, Bbs5, Zfp707, Tctn1, Ache, Eef1akmt4, Ubiad1, Map7d1, Ccnyl1, Clpx, Tgfbrap1, Nr2f1, Ppp4r2,
Irx2, Anks1b, Mllt1, Mitd1, Ndufa7, Rrn3, Zc3h4, Glul, Lpar3, Eif4a3, Gtf2h2, Csgalnact2, Rab4b, Fbln7, Snapin, Ccdc150, Polr1has, Caly, Ttc16, Kat8, Zkscan3, Mbd6, Cyth4, Tmem131l, Lpcat2,
Zfp105, Coprs, Ip6k2, Cilp2, Ramp3, Exd1, Lman1, Mdc1, Cnbp, Pde4dip, Zc3h12a, Zfp560, Paqr5, Bid, Fgf22, Adam17, Tmem54, Hspa9, Amd1, Gtf2b, Tmem35b, Gcsh, Tal2, Tbce, Pcmtd2,
Lrrfip1, Exog, Zfp414, Bcam, Cplane1, Zbed6, Zfp473, Tmem214, Tac1, Arid1a, Gstm1, Dhdds, Tyro3, Col19a1, Prok2, Elf1, Pdgfc, Myo18a, Syk, Khnyn, Ptcd1, Ift172, Ddit3, Src, Jpt2,
Spag16, Atxn7l1, Slc46a3, Prss47, Rrh, Hmg20b, C1qtnf2, Pnkd, Ppp1r35, Adck5, Gm5113, Cdk2ap2, Ecel1, A830005F24Rik, Sec31b, Kctd5, Phf3, Pex1, Sptbn1, Prdx1, Kif14, Tcea1, Flii, Rad54b, Ripor3,
Nipbl, Sufu, Fbrsl1, Twf2, Bcat2, Slc39a11, Tbc1d19, Fzd7, Sesn3, Gatd3a, Wdhd1, Tent4a, Shpk, Sir2l1, Phf2, Ribc1, Pnpla7, Gnb1l, Kif12, Nrm, Brpf1, Ric3, Rbm12b2, Bmpr1a, Slc7a2,
Zfp959, Sgk3, Usf1, Dnajb11, Limch1, Prox1, Nfkbil1, Chdh, Mmp16, Tnfrsf12a, Aplnr, Ubp1, Ddx55, Cox8c, Chadl, Avl9, Zfp422, Eef1akmt2, Stk32b, Edem1, Fignl1, Zfp101, Creb1, Hnrnpc, Eci1,
Olfml2b, Rpain, Apob, Cacnb3, Mul1, Ppp5c, Gpc1, Cetn2, Gpr137b, Sec61g, Snx24, Eya1, Plin2, Ikzf3, Kdm3a, Tex9, Serpinh1, Gm5941, Cmtm6, Ftsj3, Aldh4a1, Hint3, Toe1, Nectin3, Tnik,
Pmaip1, Grm2, Tardbp, Srgap3, Scn4a, 9130213A22Rik, Mrpl30, Elmo3, Sema5b, Rnf38, Glra1, Gpr160, Caprin2, Samd14, Il11ra1, Yipf3, Rnf149, Lzts3, Hapln4, Col5a3, Slc25a17, Pogk, Lmbr1l, Pik3ca, Tex2,
Kctd20, Chuk, Psme1, H2ac11, Sntb2, Coa3, Tspan11, Gins1, Gm10644, Nr4a3, Cib1, Zkscan1, Rnft2, Nipal1, Stoml2, Nfasc, Msh2, 1700102P08Rik, Nadk, Pdcd4, Gm5475, Ankrd26, Rhbdf2, Drc5, Poln,
Pigp, Ubr4, Tmprss12, Cacng6, St6galnac2, C730034F03Rik, Zfp639, Ttc4, Sepsecs, H2bc3, Zfp956, Naga, Sgta, CK137956, Notch1, Gm29427, Slc12a6, Jmjd7, Spns1, Pdzrn3, Dynlt1, Il1rapl2, Prtn3, Tmem179b, Map2k5,
Ddb1, Uspl1, Lsm3, Prr14, Elp3, Pdgfa, Uqcr11, Sema4d, Rplp2, Pi16, Cep70, Ttc1, Itpr3, Ttyh1, Tex30, Fam228a, Wif1, Tmem247, Lmnb1, Nsrp1, Chordc1, Tprg1l, Fermt2, Pde12, Anapc2,
Gp1bb, Bak1, Mok, Gstt3, Il17rd, Dmpk, Steap2, Rundc3a, Tmem127, Aven, B3gat1, Haus5, Vwa5b2, Cdh23, Gpatch2, Snx15, Zfp770, P2ry2, Ccdc57, Arf6, Hnrnpr, Rfc2, H2ac23, Zfp141, Arhgef9,
Ier3ip1, Rab11b, Hyal2, Abat, Itgb4, Hdac7, Extl1, Acot4, Epx, Pramel1, Slc37a2, Zfp995, Ildr1, Cfap20dc, Acadsb, Cyb561a3, Pkd2l2, St13, Slc29a3, Slc24a5, Rgs12, 4931422A03Rik, Mbd5, Pou2f1, Gdpd1,
Comp, Slc25a16, Rbx1, Rabgap1, St8sia1, Mcm3ap, Asxl3, Qng1, Traf1, Prpsap2, Padi1, Mecr, Vps37b, Mrpl49, Slc40a1, Fhad1, Cdk8, Ccnd3, Rnf14, Zkscan6, Rps6ka5, Dync1i2, Ercc6, Crhr2, Washc1,
Bcl6, Vwa3b, Emg1, Gm27021, Radil, Srpk2, Mrpl48, Atad1, Gamt, Ccdc107, Ndufa12, Paqr8, Procr, Arvcf, Nelfb, Cenpp, S100a10, Cbfb, Zfp287, Stoml1, Fam168a, Trh, Sox5, Stard3nl, Lima1,
Lyrm7, Ube2d3, Clcnka, Nup62cl, Krt13, Evc2, Myo18b, Ca9, Slc6a7, Cntnap2, Taldo1, Ppib, Slc4a5, Tvp23b, Hscb, Paics, Dhx16, Ndufa10, Dgkq, Chmp7, Rbm5, Tcirg1, Myorg, Tmem177, Rab1b,
Pou2f2, Comt, Socs5, Sh3tc1, Adam33, Mical3, Rhbg, Sh3d19, Zfp523, Ldaf1, Mrgbp, Ppp1r37, Acss3, Slc39a9, Parp3, Rnf121, 2410002F23Rik, Armc7, Vps26b, Cox4i1, Rnf145, Senp1, Hnrnpu, Dmac2l, Tspan9,
Loxl4, Ccdc24, Zbtb48, P4ha2, Agpat1, Smu1, Kif18a, Zfp691, Golga1, Satb2, Rheb, Ocrl, Cul3, Cd164l2, Fam241b, Tdrd9, Ankrd54, Nnt, Dcaf15, Cep152, Nvl, Pagr1b, Plekhd1, Hadhb, Rbm43,
Casc3, Mpp2, Ostf1, Atp6v1e1, Or51b4, Scpep1, Kcnip2, Slc35a1, Dtwd1, Prn, Hspa12b, Elac2, Fbxo33, Frrs1l, Pdp1, Igsf3, Sirt3, Entpd7, Zdhhc12, Dlx2, Efcab3, Hexim1, 5730596B20Rik, Scamp3, Top2a,
Psmd4, Dst, Rin3, Wdr31, Ampd2, Xbp1, Zc3h11a, Ftl1, Ckm, Mon1b, Plekhb2, Hs3st4, Rab24, Xpot, Cln8, Psmd2, Rbbp5, Taf10, Acy1, Edem3, A230052G05Rik, Zhx2, Ccdc122, Brdt, Smad1,
Slc6a9, Pdcd10, Ambra1, Spata20, Hs6st1, Ibsp, Ptch2, Spata3, Plekhm2, Fpgs, Atg4d, Atp2c2, Socs4, Wdr90, Mvk, Fam8a1, Sde2, Slc25a39, Il6ra, Gnpda1, Mrpl21, Gpr6, Tmem184b, Frmd8, Immt,
Syncrip, Mipol1, Hypk, Sec61a2, Haghl, Pcbp3, Mrpl32, Zfp446, Thumpd2, Gabra1, Phf24, Rps5, Emx2, Mutyh, Anapc4, Dpp8, Ndufs2, Mrpl15, Phf5a, Pth1r, Frmd3, Ctso, Uqcrc1, Zfp740, Dpy30,
Atp8b2, Zfp212, Spsb1, Fosl2, Mrpl28, Tmem33, 8030441M13Rik, Rbm22, Zap70, Fbxl3, Zfp518b, Klhl7, Otud4, Mansc4, Ube2d2a, L3mbtl3, Tstd1, Chkb, Mal2, Mboat1, Slc61a1, Inafm1, Tatdn3, Lpcat1, Bhlha15,
Fancb, Fastkd5, Adam23, Birc6, Mapre3, Gorab, 3110070M22Rik, Aagab, Uggt1, Rpl13a, Kif7, Osbpl1a, Fam229b, Rab14, Dis3, Dap3, Zfp598, Mgll, Insl3, Pttg1ip, Il10ra, Kcnk18, Pdk2, Sfxn5, Bnip2,
Htr3a, Pias4, Zbtb24, Alas1, Pcbd2, Tnk2, Gdf15, Gm2a, Pgr15l, Ggnbp1, Mtmr10, Kctd18, Thrap3, Lingo2, Nt5e, Efcab7, Wdr13, Rasef, Nipal3, H2bc7, Sowahc, Vps18, Kntc1, Psma4, Ndufb11b,
Vps16, Tnfrsf11a, Tram2, Nme4, Hemk1, Capns1, Nos1ap, Agbl2, Gtf3c6, Slc45a1, Map3k7, Ccdc157, Mief1, Dlg5, Cenpu, Rragc, Neil1, Calml3, Camsap1, S1pr1, Ptpn14, Smoc1, Rab15, Nab1, Ints5,
Zfp865, Sap30bp, Marchf6, Cog5, Cfap410, Top3b, Krt82, Mthfd1, Rho, Wscd2, Ip6k1, Ssbp1, Prcp, Aldh16a1, Gmppa, Slc4a4, Srsf11, Lrrc15, Fgf12, Fbn1, Dhps, Ltbp1, Ago2, H4c1, Map3k12,
Vps37a, D3Ertd751e, Slc25a23, Rpl29, Heatr6, Ift52, Rimklb, Dcxr, Eml1, Trp53rka, Mafk, Gm42878, Decr2, Kif13b, Mfsd1, Tafa1, Sh2d3c, Sgca, Gnl3, Tgtp1, Gpsm2, Mtif2, Ythdf2, Gm27029, Hdac6,
Mindy4, Rassf8, Gm20431, Cyp2r1, Wdr19, Smim20, 4930408O17Rik, Slc25a27, Magi3, Ddx39b, Ece1, Npepl1, Zfp119a, Bcl9, Eif2ak4, Trim56, Lmna, Arid3c, Tmem98, Gpr137c, Hcar1, Magix, Kcnh7, Trpt1, Arfgap2,
Pkdcc, Gm973, Mt3, Tbx4, Pam, Elf4, Nup210, Prrt2, Scn5a, Phkb, Arpc1b, Engase, Gyg1, Polr3k, Rnf17, Jup, Fbxw9, Urb1, Clcc1, G3bp2, Ibtk, Ubox5, Snapc2, Ggnbp2, Eif2b1,
Bcas2, Kalrn, Ccdc40, Eral1, Doc2g, Exoc3, Ei24, Nrxn3, Cend1, Tbl3, Sv2b, Snf8, Ubr1, Togaram2, Wipf2, Zfp568, Rdh5, Atg9a, Cdk6, Cep44, Macrod2, Speg, Kif20b, Ssna1, Pxn,
Sorl1, Gxylt2, Tiprl, Slc25a25, Kif9, Arhgap28, Orai3, Tbrg4, Rps27a, Cdc25c, Zfp566, Mettl3, Eif4g3, Lsm6, Eloc, Slc13a5, Niban3, Dync1h1, Pdlim7, Tsen54, Cdkn3, Ghsr, Neurog3, Doc2b, Ankrd45,
Rtl5, Tp63, Pacsin2, Nprl2, Tstd2, Rpusd4, Cul7, Cntd1, Zfp2, Ntng1, Cdk7, Yae1d1, Phactr3, Carinh, Lrp12, Klhl9, Tns3, Zfp936, Pglyrp1, Shc3, Zar1, Sgms1, Tanc1, Ntrk3, Gpt,
Jmjd6, Lrpap1, Arsk, Stpg2, Pfdn2, Gprin3, Ctdp1, Abcc1, Gpatch11, Mrm3, Hykk, Zfpl1, Nfix, Katna1, Rnaset2a, Ap2s1, Lyrm2, Trpm8, Plod1, Ankrd29, Spring1, Zfp236, Sptbn4, Ncan, Spo11,
Nhlrc3, Top6bl, Pitpnm1, Psmd8, Cox5b, Proser1, Rnf6, Med6, Atr, Tmem183a, Prm3, Ccdc137, Ociad1, Czib, Primpol, Epc1, Rpl18a, Cep72, Pctp, Usp32, Ncbp2, Actb, Kin, Dnajc25, Dus4l,
Plekha6, Kcnj2, Lypd4, Spint2, Gin1, Pdia4, Zfp961, Ric8a, Rsad1, Pgap3, Ost4, Rtkn, Glrb, Mtmr12, Itgb1bp1, Fam133b, Cabin1, Mfn1, Mllt11, Kazn, Myl6, Fbrs, Trpm3, Ikzf5, Csnk1a1,
Tha1, Sae1, Pvr, Dlx1, Pik3r3, Vil1, Clhc1, Jph3, Tmem223, Rpl4, Aida, Alad, Fntb, Zswim6, Capn7, Fgfr1, Prima1, Pagr1a, Polb, Pwp1, Mrc2, Slc44a2, Pgf, Serinc4, Pik3r5,
Lpcat4, Churc1, Abhd15, Drc10, Susd6, Tubgcp5, Rpa1, Kcnt1, Nxf1, Msl1, Hmgcll1, Zkscan8, Prdx6, Kctd19, Cyb5d2, Zfp637, Ncln, Spc25, Gstz1, Rab31, Kcmf1, Cdkn2a, Usp40, Cyb5b, Ddx50,
Uckl1, Inafm2, Dnajb6, Prepl, Dennd10, Ccin, Cish, Pa2g4, Nsdhl, Sec24d, Arfgef1, Rbm11, Numa1, Cog2, Cdhr1, Ckap5, Abhd14a, Zfp169, Mrpl2, Gm20537, Lrrc46, Gtf2a1l, Rufy1, Akap9, Asz1,
Myadm, Cryz, Ino80e, Abcg2, Tmem120b, Cops9, Zmym6, Ncoa2, Cyp51, Emilin2, Serpine2, Prkar2a, Rptor, Celf6, Tdrd1, Grm4, Fbxo48, Bin2, Tor3a, Foxp1, Zscan2, Mrps7, Yeats2, Alkbh7, Cntn2,
Kctd9, Aldh18a1, Akap7, Ube2e1, Mrpl38, Lemd1, Ptprn, Pkig, Chmp2b, Slc37a4, Frs3, Kdelr2, Hyi, Kif16b, H3c2, Sil1, Pxmp4, Gm26920, Tmem161b, Mmab, 1810062G17Rik, Kcnab2, Tjap1, Ctsh, Pdxk,
Necab3, Rfx2, Atp5mk, Sdhaf4, Smpd4, Lig4, Rfc3, Arhgap29, Chrnb4, Dsc3, Ahrr, Hpgd, Rabggta, Msl2, Gper1, Arhgap4, Tmem70, Calcoco2, Dnajc16, Cped1, Marchf1, Nrp2, Pip4p1, Rpl22, Adamts15,
Btbd8, Lrwd1, Llgl1, Rapgefl1, Chmp3, Gne, Mxra8, Arhgef10, Msmp, Ldb1, Sema3d, Ndrg3, Efcc1, Lrmda, Slco4c1, Polr2b, Abhd3, Rcor3, Cdk5, Atg16l1, Rab18, Ssr2, Ift46, Bud31, Tox2,
Ubqln4, Cers6, Unc5cl, Fras1, Nat9, Vps4a, Lins1, Rai1, Lrat, Pemt, H2ac12, Pcsk2, Msh4, Crym, Atp10d, Accs, Kcnip4, Pex11b, Sugp1, Srebf1, Cyb561d2, Ccdc71, Pfkfb1, Synpr, Tsen15,
Ccdc73, Csnk1e, Gm5468, Wars1, Mink1, Srgap2, Zfp758, Aldh1l2, Pid1, Arhgef19, Fbxw2, Tecta, Tnfaip3, Ccdc186, Sftpc, Ski, Cd6, Zmat3, Lrrc1, Sec24a, Spaca1, Fnbp1, Tspan17, Lypla1, Abca3,
Specc1l, Slc22a16, Ccr10, Smarcd3, Fam219b, Phactr4, Lrig1, Crocc, Gm21992, Sat1, Iah1, Wac, Cpne6, Rps18, Ssr4, Axdnd1, Adgrl2, Acads, Siae, Tma16, Sfmbt2, Grm8, Hunk, Trnt1, Slc1a1,
Tpk1, Hes1, Mtres1, Trnau1ap, Rassf7, Tango2, Wdr91, Fbxl13, Fkbp9, Trim68, Mcmbp, Gm10549, Tmem126b, Cbr2, Nup214, Tars1, Tgds, Mtmr2, Taf4, Kcnq4, Htatsf1, Ube2r2, Lep, Daw1, Far2,
Snip1, Anxa5, Atox1, Nudt16, Ssrp1, Gga3, Psap, Spr, Nedd1, Arfgap1, Vpreb1a, Mast3, Fry, Dnajc30, Il17rb, Unc79, Mbd3, Ube2d1, Cblc, Mpped2, Cbx2, Hycc2, Wars2, Rhobtb2, Ist1,
Ythdc1, Qrfpr, Dync2li1, L2hgdh, Mmp23, Gtse1, Dhdh, Nrbf2, Gabpa, Slc35c1, Col24a1, Rarg, Itgad, Mcmdc2, Plekhh3, 1700020L13Rik, Eef2kmt, Ap2b1, Serf1, Pi4kb, Scn8a, Gse1, Hmcn1, Med21, Ccdc170,
Trim8, Rec114, Fam181a, Arf4, Zbtb41, Ush1g, Prpsap1, Il1rap, Ell, Prpf8, Polr3gl, Bysl, Tada3, Tmem86a, CN725425, Or13a26, AK157302, Rraga, Lonp2, Plxnb2, Rars2, Arl5b, Tmem220, Dnajc19, Stk24,
Banp, Gm9817, Tdg, Hapln3, Galr2, Arpc4, Zmiz2, Pigk, Golt1b, Hnrnpa3, Mrps11, Agfg1, Hadha, Spata13, Ccdc134, Wdr45, Zic3, Wdfy1, Pou3f3, Tmem68, Pde9a, Meis1, Ebf1, Ankrd2, Armh1,
Txndc15, Nfrkb, Fance, En1, Fzd6, Ndufa2, Ganab, Nup85, Mettl6, Stx18, Ndufb10, Dpf1, Cops4, Spef1l, Cct3, Iqck, Noxa1, Usp45, Txlna, Pou4f1, Hsd17b10, Glis3, Crabp1, Eaf1, Zdhhc4,
Sh3bgrl3, Irx6, Kiz, Fgd3, Lrrc51, Lhfpl6, Vps8, Mcrip1, Sec24c, Scg3, Pikfyve, Gm8206, Znhit6, Ss18l2, Stpg1, Fyb1, Zfp819, Mus81, Zmym1, Nradd, Nphs1, Ceacam16, Zwint, Zfp280b, Ctnnbl1,
Chek1, Fmn1, Nans, Prr16, Mylk2, Shox2, Uxt, Prodh2, Tmem138, Ormdl1, Rchy1, Dazap2, Ptpn23, Lacc1, Runx3, Cenpi, Cbfa2t3, Taf11, Ighmbp2, Ppp1r16b, Misfa, Nat8f4, Osbpl2, Crot, Gemin7,
Rpl35a, Fau, Arhgef4, Son, Acsf2, Mtcl2, Hk2, Ucp1, Scara3, Rpp14, Eftud2, Kbtbd12, Olfm3, Gpkow, Tnpo3, Csk, Chchd2l2, Gstm4, Stimate, Grin1, Steap1, Scarb2, Mapkapk5, Rps19bp1, Dmwd,
Mrpl52, Dohh, Sirt2, Zfp994, Abcb8, Nsmce1, Setx, Supv3l1, C3, Nrep, Gm19426, Isoc2a, Naa38, Rgs17, Adamts18, Ppfibp2, Dnajb9, Pfkl, Wdr43, Rnaseh2a, Slc7a8, Cacna2d1, Calm1, Adam2, Gm28308,
Brd9, Pkib, Tctn3, 2010109A12Rik, Rcsd1, Dtx1, Iba57, Gdap1, Wfdc1, Ptdss2, Agtr1b, Dock10, Plaa, Lif, Bcas1, Pabpc1l, Dele1, Ppard, Tbck, Upf2, H2bc1, Fxyd1, Tmem11, Dlx6, Slc26a5,
Ccdc12, Dnajb2, Tgfb3, Lamb2, Lss, Drc11, Pla2g15, Heatr5b, Map1lc3a, Slc50a1, Hes6, Ddx42, Tfeb, Alg1, Gfer, Oplah, Chek2, Pkn3, Prcd, Abhd10, Hoxd10, Arhgap11a, Men1, Arhgap22, Slc6a4,
H2bc21, Npcd, Pop7, Sinhcaf, Rab9, Eri3, Ubald2, Serinc1, Nsun5, Atg10, Asl, Kdelr3, Steap3, Arhgef18, Plekhf1, Klhdc2, Tbc1d10a, Msh5, Cacna1e, Fastkd3, Smim33, Clybl, Eef1g, Trappc6a, Entpd5,
Acad11, Cdc16, Sc5d, Rbm4b, Col11a2, Psd, Ghitm, Polg2, Bbs9, Ikzf2, Taf13, Cfap36, Zfp697, Borcs8, Champ1, Igsf8, Tube1, Rps23rg1, Rnf181, Lhfpl4, Slc75a1, Castor2, Fgd4, Tnfaip8l3, Adar,
Mtarc2, Dctpp1, Ripk1, Grid2ip, Iars1, Syt3, Zkscan2, Htatip2, Vps33b, Cdca2, Traip, Mchr1, Topbp1, Abcb9, S100pbp, Svip, Micall2, Brd1, Spag9, Dpp10, Prkcb, Wbp2, Zbed3, Cd59b, H60b,
Map3k6, Ferry3, Zfp516, Ndufaf6, Atp5pf, Szt2, Zdhhc2, Marchf2, Proc, Rgs9bp, Tpst1, Inka2, Taf1c, Aff2, Pfn1, Cdhr4, Slc35b1, Kcnt2, Il7, Htr1b, Sntg2, Slc37a3, Gm28042, Gucd1, Erg28,
D930020B18Rik, Bend5, Irak2, Rabggtb, Tmx1, Pdcd11, Crybg1, Mrpl46, Ptprd, Wnt9b, Blvra, Lmo4, Gipc2, Rtf2, Gdf6, Crebl2, Tshz2, Pskh1, Adprs, Glb1l2, Med8, Ipo4, Timm21, Gsk3b, Nprl3,
Vrk3, Rbmx, Chtf18, Ddx4, Smg1, Tmem107, Atpaf1, Cntn5, Dph1, Med30, Kcnab1, Bola3, Elk4, Agk, Drap1, Tnfaip8l1, Bmi1, Rpl18, Plcxd2, Pradc1, Ppt1, Hmgcl, Aacs, Psmc5, Armc6,
Slitrk3, Ece2, Med20, Psmd1, Gm20517, Tmem222, Ufsp1, G2e3, Ly6g6c, Zfp512b, Ccne2, Rgs2, Tmub2, Sephs2, Scrn3, Copa, Ntf5, Htr2c, Akt1s1, Sez6, Iscu, Plekhg4, Tbc1d25, Prelid3a, Ddx23,
Ppp2r5d, Tet2, Ppan, Mlf1, Rimkla, Svop, Fscn1, Arhgef7, Fnbp1l, Greb1, Ppm1a, Fat1, Mical1, Rps3, Tnrc6c, Vipr2, Camk2n1, Chmp5, Papolb, Arrdc3, Nhs, Yars1, Srsf9, Ap3b2, Atxn7l3,
Fen1, Gm21974, Rrp9, Mei4, Mien1, Zfp663, Prr29, Map3k14, Pdap1, Slc25a11, Zfp57, Ccz1, Wwc2, Rnf208, Plk2, Prss42, Prom2, Dhx40, Uimc1, Rusc1, Apc, Pole2, Rbm48, Tbc1d1, Rgl2,
Haus2, Rab40b, Plekhg2, Vstm2a, Tmem219, Huwe1, Tmem53, Gm28036, Kdm4a, Bod1l, Scnn1b, Cenatac, Taf1a, Galnt11, Sgip1, Rnf215, Kctd15, Ccnc, Slc18b1, Ankrd12, Nedd9, Ppp1r12b, Cep83, Rxrg, Hspe1,
Zfand4, Gsap, Mtg1, Dusp7, Tap1, Paqr7, Gm29394, Cog8, Zdhhc8, Serpinb2, Glcci1, Babam1, Utp14a, Gale, Gm37988, Stat3, 2700049A03Rik, 4930523C07Rik, Iqcc, Eif4b, Exosc7, Chmp4b, Prmt9, Dzip1l, Polr1g,
Ric8b, Gprin1, Fbxo22, Prkar1b, Rasd2, Trf, Tubg2, Vav1, Rnf128, Gng7, Sertm1, Slc38a2, Tiam1, Rimbp2, Jade1, Pheta1, Skic2, Ak9, Vps9d1, Dpy19l4, Cfap251, Plcg1, Prdm9, Lap3, Hsf2bp,
Ambn, Cox5b-ps, Fanca, Zfp536, Pum2, Sbf2, Cnot3, Opcml, Nckap5, Dhx8, Tmem41a, Ep300, Btbd10, Poc5, Mapre2, Epha7, Nubp1, Chst10, Pabpc5, Esrra, Akr1b1, Dnajc24, Abcf1, Mpc2, Mccc1,
Zfp580, Mta1, Rpl23a, Mcts2, Sirt4, Thada, Unc5c, Grik2, Dcaf11, Syn3, Rps13, Kifc1, Grp, Hnrnpul2, Slc17a9, Etfa, Aip, Trmt5, Slc41a3, Gdpd3, Yju2b, Gk5, Lat2, Esrp1, H2bc12,
Pex7, Figla, Tax1bp1, Gm29609, Pm20d2, Dbi, Rap1gap2, Zbtb18, Ccdc66, Sema3a, Surf6, Triap1, Cldn1, Tsnaxip1, BC016579, Rfxank, 2210016L21Rik, Eapp, C1ql4, Cars2, Pold2, Plk1, Cdc42se1, Rps10, Palld,
Gpr68, Ddx39a, Pcnx2, Pus3, Col6a6, Snapc3, Meikin, Arl6ip6, Mtf1, Acbd5, Lipt1, Ahctf1, Adam22, Snrnp200, Ccdc60, Mlip, Tsen34, Mrpl45, D130043K22Rik, Tapbp, Ipo13, Tmed3, L3mbtl2, Cpne9, Cat,
Timm17a, Matn3, Gcnt2, Best1, Pomt1, Kifc5b, Atp5f1a, Trim41, Heyl, Ror2, Cd99l2, Abce1, Ankrd33b, Gtf2f2, Fahd2a, Cacna1s, Mon1a, Sox11, Ercc5, Xpnpep1, Tmc6, Rhoj, Ano2, Psmd5, Tomm70a,
Ttll1, Esrrb, Slc35a2, Filip1l, Snap23, Cav1, Nubpl, Ctdnep1, Arhgef5, Igsf10, Gas7, Lbx2, Jade3, Zfp488, Spopl, Tsr1, Ndor1, Cluh, Vps11, Eme1, Lig1, Mpdu1, Ccdc47, Nol6, Dalrd3,
Pld3, Tmem14a, Cplx1, Fbln5, Mapkbp1, Stx2, Eif2s3x, Col12a1, Pi4ka, 1700064H15Rik, Snx19, Mlxipl, Mov10, Sema3b, Apoc2, Bckdha, Rell2, Utp25, Fam169a, Nav2, Iqsec1, Lnpep, Tjp1, Ccdc34, Miga2,
Fam76b, Gtf2ird1, Rbis, Cibar1, Eogt, Lipt2, Zfp346, Rrp15, Dnajc18, Zmynd15, Fdxacb1, Nhsl2, Arhgef25, Sp5, Faap100, Brf2, Lmo3, Tfip11, Ptov1, Fra10ac1, Aspscr1, Zbtb38, Slc27a6, Taok3, Vma22,
Fa2h, Rab35, Smg7, Copz1, Rfx3, Lsp1, Pmpcb, Mrpl16, Tppp3, Ppp1r9a, Xpo4, Alg2, Gas2, BC024139, Ash1l, Klc2, Mctp2, Mtmr4, Tns1, Mast1, Srrt, Nav1, Mmp9, Nt5c, Atg7,
Spsb4, Irf2bpl, Mrrf, Efemp2, Rasgrp2, Abcf3, Klhdc1, Dock8, Pgpep1, Tmem130, Fbxo24, Inpp5b, Gtpbp3, Gm527, Zswim1, Zbtb26, Cdcp1, Zyg11a, Pphln1, Zfp386, Hoxb4, Rfc1, Slc6a16, Ppp2r3a, Tmx3,
Zswim4, Herc2, Magi1, Nol8, Psma8, Slco5a1, Raver1, Rapgef3, Zbtb6, Sh3rf1, Ilkap, Nolc1, AY074887, Nsun7, Helz, Sarnp, Lyar, Mpzl1, Odf2l, Itpripl1, Spag7, Gars1, Map3k3, Gsdmd, Dnaaf19,
Ippk, Abhd13, Rgl1, Rbm18, Kxd1, Mecom, Anxa1, 9430069I07Rik, Apc2, Rasl11a, Hpn, Mgat4b, Brwd1, Gatc, Dpp4, Hfe, Ndufa5, Zscan21, Syngr3, Pnck, Get4, Nit1, Zfp213, Pcdh9, Mospd2,
Pick1, Pafah2, 1810049J17Rik, Shisal2a, Hnrnph1, Ufm1, Lamp5, Nr2c1, C1d, Trbj2-7, Chrnb2, Dnaaf4, Rce1, Vangl2, Pop4, Limk2, Tars2, Tmbim4, Htra3, Morn5, Hmgn1, Vac14, Lsm1, Larp7, Gdi1,
Bloc1s1, Lrrc28, Nol4l, Yjefn3, Dll1, Prrg4, Amz2, Ptbp1, Stard4, Gal3st3, Dimt1, Gm49486, Arrb2, S100a6, Harbi1, Akp3, Dipk1c, Dusp22, Brpf3, Asns, Gss, Ap1s1, Rps7, Smad9, Resf1,
Telo2, Ppp1r1b, Per1, Aldh2, Commd1, Ncbp1, Spata22, C1qtnf4, Zc3h18, Rufy3, Zfp146, Cnpy4, Hsf4, Insig2, Actn1, Mrpl17, Gmeb1, Bltp1, Tnfrsf9, Sys1, Prdx3, Cep85, Dll3, Pex12, Ift22,
Impa1, Pdzd2, Ocstamp, Lxn, Scg5, Klf7, Dhcr7, Rab7, Camkmt, St6galnac3, Pdcl3, Mtmr7, Dnajc9, Parl, Lmln, Anapc7, Gtf3c5, Orc5, Noc2l, Birc3, Rab4a, Hspb6, Znhit3, Atf7, Gnl2,
Timm8a2, Dcph1, Hdlbp, Pcmtd1, Decr1, Letm1, Eps8l2, Elac1, Chrm3, Ttc21a, Psmb4, Taf8, Rabepk, Adra1a, Pfas, Eva1a, Otop3, Kank2, Bub1, Lztr1, Col9a3, Nadsyn1, Gpn1, Ephx2, Ap5z1,
Gtf2i, Zfp612, Eef1akmt3, Cd55b, Ddr1, Csnk2a1, Tex10, Cemip, Spice1, Coro1c, Pum3, Smim41, Ahsa2, Smg9, Il3ra, Pin1, Pam16, Ankrd34a, Zfp558, Zfp715, Mtg2, Daxx, Nedd8, Wdr89, Slc25a13,
Fzd2, Col4a2, Cda, Nphs2, Cacng7, Acadvl, Tmem123, Pigz, Fuom, Mib2, Tm4sf5, Slc4a2, Hid1, Gid4, Ppfia1, Fam216a, Dstn, Xrcc4, Trip6, Gria2, Pcsk7, Acot11, Zbed4, Card19, Tex11,
Tmcc1, Ccdc30, Chrdl1, Slc39a3, Gli2, Bag4, Lztfl1, Usp19, Matcap1, Ywhae, Ess2, Dennd2c, Arhgap1, Stat5a, Mrps10, Cstb, Hmgb1, Dhx35, Id3, Kmt2b, Taf9, Cox7c, Topaz1, Tpm1, Tgfbr3l,
Ptma, Pias2, G6pc3, Ufsp2, Zfp12, Zmynd12, Gfra3, Ptrh1, Mtcl1, Dnah7a, Ubl4a, Eif2b3, Siral2, Ruvbl1, Tirap, Rspo4, Trappc8, Atp5pd, Ubap2, Acot13, Tmem275, Zfp365, Mrps33, Smdt1, H2ac18,
Cpsf4, Ankk1, Abhd8, Hmgn2, Tead2, Bcl3, Emx1, Pten, Tlcd1, Gcdh, Fundc1, Parp9, Bmp4, Pyroxd1, Nap1l5, Orc4, Mmp17, Krt87, Slc8b1, Tmem168, Ankra2, Chfr, Slc24a2, Strip2, Arhgef39,
Cad, Stac2, Wdr53, Wnt10a, Mad1l1, Ccdc28b, Nudt6, Nap1l1, Tbx3, Lhx6, Arsa, Bola1, Vps29, Psph, Tnni1, Ttc33, Disc1, Pdxp, Ptbp3, Pex19, Mrps22, Btbd18, Acot7, Galnt4, Dapk3,
Ntrk1, Cecr2, Lhx3, Nol3, Vps28, Dnttip2, Tecpr2, Arel1, Efcab14, 9130230L23Rik, Cspg4, Ak1, Ifrd2, Kank4, Fosl1, Grem2, Egln2, Col8a1, Zbtb33, Pakap, Rps6, Sacs, Dnajc7, Atp8b5, Ankzf1,
Psme3ip1, Apbb1ip, Gcc2, Pgam5, Azin1, Sbno1, Mybbp1a, Tm2d1, Prrc2b, Bcl11a, Spc24, Skic3, 1700001O22Rik, Alpk3, Amdhd1, Usp21, Gpaa1, Bahcc1, Ncor2, Slc1a7, Usp4, Morn2, Taf6l, Dctd, Appl1,
Prrx2, Tmem135, Mtrr, Phldb2, Hagh, AI854703, Zhx1, Mdp1, Gstm7, Manba, Ca5b, Dennd1a, Ift20, Tbc1d22a, Zcchc4, Syne3, Elavl2, Jak3, Gpx1, Arl6, Zgrf1, Fbxo25, P2rx5, Cyb5r4, Ttpa,
Vgll4, Mtch2, Epb41, Atrx, Mocs2, D430041D05Rik, Tspan4, Nrxn1, Tmem258, Mrpl58, Nmnat2, Rasl2-9, Evc, Znrf2, Atat1, Ctr9, Paip2b, Ttc8, Ube3a, Trpm7, Pabpc4, Brme1, Zranb2, Slc25a14, Cln3,
Cmtm8, Acad10, Hoxa2, Tspyl2, Prss57, Nkiras2, Elp6, Fbxl21, Ttf2, Hook2, Rft1, Acad12, Snx7, Fam161a, Ugcg, Ndufv1, Timm17b, Fgf6, Ccdc9, Rab40c, Hyou1, Tgfb1, Arhgef40, Slc67a2, Trappc14,
Mef2a, Brip1, Pde4d, Slc17a5, Mphosph9, Zmynd8, Dusp18, Ttc7, Fhit, Mrpl42, Prss46, Cox18, Kdm4b, Zfp526, Metap1d, Itfg1, Rnf7, Brms1, Trpm2, Thyn1, Chp1, Pls1, Hs1bp3, Cdh26, Rab2b,
Tln1, Casp8ap2, Golga7, Lrrd1, Arhgdia, Phf12, Dnai2, Cbx5, Patl2, Vwa8, Sp9, Zfand2a, Dgka, Park7, Fam91a1, Ralgds, Tmem121, Zfp948, Trim67, Farsa, P3h4, Polr3a, Pmvk, Luzp2, Dbt,
Zfp280c, Qrsl1, Ddx21, Ccng2, Nobox, Ncbp2as2, Epn2, Pcdh17, Slc7a4, Eif2ak1, Grk4, Nfkbib, Siah3, Nub1, Otub2, Sox8, Sh3bgrl2, Trub2, Kcne1, Dera, Sesn1, Zfp334, Qki, Myef2, Isl1,
Srfbp1, Fgf8, Npy5r, Ears2, Gadl1, Sgce, Bcl2l1, Thap12, Cyp1b1, Gnat1, Ddrgk1, Cdc123, Cxcl16, Ranbp6, Dmac2, Acad8, Fn3k, Snx33, Rab36, Atp5f1b, Zfp335, Plod3, Klhl12, Tmem151b, Adprm,
Fign, Alg3, Wdr75, P2rx3, Cyp2u1, Btbd9, Ap1g2, Nagpa, Gm3468, Snu13, Slc32a1, Slc47a2, Smcr8, Asnsd1, Elovl6, Nup43, Gm10306, Uvssa, Mdga1, Cmtr2, Ubr5, Tbc1d31, Dab2, Fcor, Odad2,
Cdca3, Dmap1, Areg, Skic8, Alox12, Tmx2, Nfe2l1, Ap5s1, Onecut2, Ankrd60, Lamtor3, Gjd2, Cyp2s1, Hinfp, Romo1, Cant1, Wnt11, Wdr93, Ash2l, Gatb, Arhgap12, Becn1, B9d2, Ddx19a, Cutal,
Triobp, Pars2, Abhd12, Lhx9, Gnl3l, B3galt5, Med4, Gm20441, Idh3g, Acvrl1, Tle1, Plaat3, Rmnd5a, Cnksr1, Stk4, Lzic, Ciao3, Lhb, Ttc3, Mmadhc, Dab2ip, Adgb, Ephb3, Ccdc127, Rcan2,
Ap1g1, Ficd, Rhbdd2, Gusb, Kif2a, Cyp20a1, Slc25a12, Trpc4, Glis2, Tsnax, Slu7, Tmem268, Fbxl2, Prdm5, Rpl3, Gm12258, Sipa1l3, Ssmem1, Dmrta2, Slc25a32, Selenow, Ing5, Chd2, Pcbp4, Chpf2,
Skor2, Ehbp1l1, Mrpl41, Me3, Gabrb1, Rpl6, Fbxo43, Wdr25, Dgkz, Nek4, Nr1h2, Fhl4, Lyrm4, Zfp354c, Hoxa5, Rars1, Nup50, Rreb1, Plekhg5, Tmem260, Ccdc38, Vwa7, D17H6S53E, Gcn1, Magohb,
Pcyox1, Tyms, Arhgef2, Syngr4, Kcnj5, Hdhd3, Pcdh10, Tnfaip1, Sall4, Tnrc18, Skp2, Ipo9, Gpr37, Tusc2, Uevld, Cd37, Kyat1, Tent5b, Tmem9, Polr3f, Cbln3, Itih2, Cldnd1, 1700018B08Rik, Wrap73
